Organism: Saccharomyces cerevisiae
Source: YeastEnrichr library InterPro Domains 2019
Set type: genes whose proteins contain a domain or belong to a family

Genes (10):
AIF1, GLR1, GLT1, IRC15, LPD1, NDE1, NDE2, NDI1, TRR1, TRR2

Gene set: FAD/NAD(P)-binding domain
